GO term: ketohexokinase activity
Species: Homo sapiens
Database: Gene Ontology annotations
Description: Catalysis of the reaction: ATP + D-fructose = ADP + D-fructose 1-phosphate.
Identifier: GO:0004454
Parent terms: is a phosphotransferase activity, alcohol group as acceptor; is a carbohydrate kinase activity
Aspect: molecular function
Evidence codes: IBA biological aspect of ancestor; IDA direct assay; IEA electronic annotation; TAS traceable author statement

Genes annotated directly (1):
- KHK (ketohexokinase): enables, IDA PMID:12941785; IDA PMID:22371574; TAS PMID:7833921; IEA; 1 more
